cytokine receptor activity
Homo sapiens, Harmonizome dataset GO Molecular Function Annotations 2025

Combining with a cytokine and transmitting the signal from one side of the membrane to the other to initiate a change in cell activity. (Gene Ontology, GO_0004896)

Link: http://amigo.geneontology.org/amigo/term/GO:0004896
Set type: molecular function
Association: gene-molecular function associations from curated gene annotations
Measurement: association by literature curation

Genes (84):
ACKR2 ACKR4 CCR1 CCR2 CCR3 CCR5 CCR6 CCR8 CCR9 CCRL2 CD4 CD44 CD74 CMKLR1 CNOT6 CNTFR CRLF1 CRLF2 CSF2RA CSF2RB CSF3R CX3CR1 CXCR1 CXCR3 EBI3
EPOR F3 FLT3 FZD4 GFRA1 GFRA2 GFRA3 GFRA4 GFRAL GHR GPR17 IFNGR1 IFNGR2 IFNLR1 IL10RA IL10RB IL11RA IL12RB1 IL12RB2 IL13RA1 IL13RA2 IL15RA IL17RA IL17RB IL17RC
IL17RD IL17RE IL17REL IL18R1 IL18RAP IL1R1 IL1R2 IL1RAP IL1RAPL2 IL20RA IL20RB IL21R IL22RA1 IL22RA2 IL23R IL2RA IL2RB IL2RG IL31RA IL33R IL36R IL3RA IL4R IL5RA IL6R
IL6ST IL7R IL9R LEPROT LIFR MPL OSMR PRLR XCR1
